# HS822T

Organism: Homo sapiens
Source: Harmonizome dataset CCLE Cell Line Gene Expression Profiles
Set type: cell line
Association: gene-cell line associations by differential expression of gene across cell lines
Measurement: gene expression by microarray

disease: Ewings sarcoma (Cell Line Ontology, CLO_0004140)

High expression (411):
LEP KRTAP1-1 FGF7 ABI3BP ENG PGRMC2 CERCAM KCTD20 CEMIP CFHR2 RIMS1 KRTAP1-5 PXDC1 FBN1 LTBP2 LOC100507165 COMP ANKRD37 ADAMTS2 ARSB MFAP5 CACNB4 TOM1 PDLIM5 NEK7
LOX BST1 HSPB7 PEAK1 LACC1 LRRN4CL GPR176 MXRA8 COL12A1 LRP1 TEK SYNE1 SCUBE3 SEC24D CMKLR2 ADAMTSL1 VGLL3 CALHM5 KRT33B SFRP4 CCIN SEMA7A LMO7 SLC25A4 COX7A1
IFNA8 SGIP1 CRLF1 GRAMD2B CDR1 TANGO6 RNF11 MEDAG ADCY4 GAS6 SLC39A13 TRH ANGPTL1 PRG4 NLRP10 SFRP2 CDH11 FNDC1 EBF2 KRT34 KLHDC1 CYB5R3 SSTR1 ACAN PI16
FN1 ELN COL8A2 COL15A1 PTX3 ATP10A RGS7BP HTR2A ASB5 TMEM200A PRELP MFGE8 VEPH1 SEC31A CLEC3B PRR16 DNAJB4 RUSC2 STX12 VSTM4 TNFRSF11B CHRDL2 SCARF2 HSPB6 PODNL1
CNST KRTAP2-2 CFH XG PLAC9 LMCD1 SIDT2 PLPP7 RECK ACTC1 GREM2 C1orf54 LOC100505718 ATP10D THBS2 GINM1 ITGA11 SPRYD3 FBXL5 TK2 LINC02880 CBLN3 CH25H LUM HTR7P1
SVEP1 RRAS EFEMP2 ARSA LIMS2 ADAMTS1 PLPP3 BGN MSTN MXRA7 COG6 ALPK2 ELL2 NDEL1 LOXL2 SH3RF1 HAS1 CERS5 CAMTA2 SMPD1 COPZ2 CD248 PCOLCE2 CHSY3 FGF2
EFEMP1 ZNF25 NTM IL6 SEL1L2 HSPG2 ACVR2A SLC49A3 TM6SF2 SNX25 LRRC32 BNIP3L TMEM47 GREM1 LAMA2 SUMF1 CBLB SLC31A2 NUMBL INSYN1 NGF PHACTR2 MIR22HG EPG5 COL1A1
ECM1 PRAF2 INKA2 PTGIS FHL1 LOC100507487 SERPING1 TIMP1 ADGRD1 SGTB KDELR3 TNS1 AK1 CLMP CALD1 PDE1C PBLD COL1A2 TRIM23 SLC35B3 KRTAP4-12 RAPSN CMKLR1 CCDC80 ITGBL1
CSF2RB ARHGAP31 CCN4 POTEKP CLEC14A C1orf198 PEX11G LRP10 PTGIR POSTN FAM114A1 SLC12A4 ROR1 NAV1 PAMR1 PAPPA OPCML ANO10 PGM3 SMCO3 C11orf87 FMOD SGCA PGM1 P4HA2
STAT1 TIMP3 FTSJ1 CST2 LGMN SULF1 SPATA18 RABGAP1 GLB1L SCRG1 PADI2 RCN3 CITED2 CCN5 PDGFRB ITGB5 AZI2 PIK3IP1 SBSN TSPAN4 CCPG1 MMP12 OSR1 CCDC92 PARVA
PRUNE2 PLCL1 SLIT3 LOC100132891 NRBF2 PDE1A CFAP96 ETV7 LOC100506929 YIPF2 DLC1 FLG CD68 FBXL9P YIPF5 FREM3 VKORC1 CD151 KCTD11 DOK1 GLT8D1 ALPL DNASE1L3 LINC00312 C1QTNF1
TBX15 CFAP299 PRRX2 MIR497HG KCTD16 SIL1 EPHA5 CST1 CPQ METRNL LINC00597 RPTN DORIP1 DOCK7 VEGFC PODN FICD ANTXR1 MAN2B2 KCTD10 SLC25A31 ISLR VASN PTPRB SORBS3
C11orf24 PLXNA3 EXT2 PCYOX1 CTF1 SYNC HSPB2 TXNDC15 TMEM204 C1S MMP19 XIRP1 LOC100506388 NFASC ARLN EHD2 PCDH18 MAP1LC3A ADAMTS6 CYB5D2 TMEM50A KIRREL3 NAALADL1 KCNK2 SOCS5
BMPER PAPPA2 C6orf89 TTC41P BBOF1 SERF2 SAMTOR DAB2 CHADL HS3ST3B1 LOXL3 PPP1R3C RABGEF1 TMEM8B GYS1 THBS1 SLC66A1LP MYOD1 SLC14A1 CLIC4 CHPF2 DCUN1D3 PGF PKD2 MRAS
SNED1 RNF41 RBMS3 YIPF3 LARP6 FMN2 CCER1 RAB23 OXTR IGFBP4 TIAM2 MARCHF2 VPS37A MYH2 PLA2G5 PLAGL1 CDC42EP2 PLBD2 PICALM WHR1 ECM2 CSGALNACT2 HAPLN3 IGIP GADD45B
ARHGAP24 RAPH1 RPS27L MMP3 CHIC2 MYL12B FNIP2 MARVELD1 OLFML1 PEA15 COXFA4L2 YIF1B TMEM220 TCP11L1 DDAH1 MXRA5 UACA SLC1A1 BACE1 CLIP3 LRRC15 PGBD3 ALDH1L2 SSC5D SERPINE1
RNF180 STGC3 SYNDIG1 MIR100HG AURKC NDST2 PALM MEOX2 CTSB TFE3 DOK5

Low expression (836):
LENEP, LBR, E2F1, NEK2, SOFU1, CHTF18, POLQ, CKS2, KLRB1, ORC1, DEPDC1B, TROAP, TMEM225, CEP85, TMPO, PLK4, CFP, PPAT, SUV39H1, ISL2, HCG26, TCOF1, FAM30A, MTBP, SHISA9,
SLC5A6, CFAP276, SLC25A2, KNTC1, NCAPH, CDC25A, CD72, KIF20B, CACNA2D3, BARD1, CCDC138, LOC100505853, ASB4, RBM15, BRCA1, CCNF, POLD1, H2AZ1, RAD54L, MND1, CENPI, NEMP1, SAFB, FKBP4, SP4,
BLM, DSN1, NDC1, MKI67, DBF4, SHMT1, FCGR3B, IGHV3-9, CDC7, UBE2T, OIP5, MTFR2, HMGB3, RECQL4, CCNA2, FANCI, TUBD1, AURKA, OTC, TAF4, LMNB1, BUB1B, PHF6, MCM10, GINS1,
PTGES3, KIF14, CCNB2, MCM7, KIF22, RPS16, H4C4, ATL2, HAUS8, ILF3, C18orf54, CIT, KIF2C, CDC20, RFWD3, RBMX, NUSAP1, MCM2, FEN1, TACC3, NASP, NUP85, BRIP1, C19orf48P, GINS3,
CHEK1, UBE2I, LIN9, GMNN, PRSS50, TOP2A, HAUS5, MOGAT3, CEACAM8, DDX39A, ASF1B, AURKB, DDIAS, LINC00523, GINS4, CDK2, NOP58, CDCA5, NXPE4, KIF15, FIRRM, SUCNR1, NUP107, PARP1, NUP205,
NCOA5, CDCA4, RACGAP1, MCM4, MYBL2, CDK1, XRCC3, WDHD1, BORA, SPAG5, FANCG, TARS2, SACK1B, MTF2, KLRG1, SASS6, RNASEH2A, FANCD2, HASPIN, JPT2, HELLS, HJURP, ARHGAP11A, ORC6, CDT1,
KIF4A, CDC6, BUB1, STIL, PLK1, OR51I2, TTK, CENPA, CDC25C, RMI2, RBL1, RFC3, CDC45, LYPD4, ESPL1, FBL, MAD2L1, TEDC2, ATAD5, QTRT2, NUP35, POLA1, CHAF1A, SLC25A5, TPX2,
NUP62, CCNB1, RBP3, ESCO2, NUP155, DTL, HMMR, NUF2, GTSE1, CYRIB, PTTG3P, SSRP1, CENPM, CENPW, SRPK1, SKA3, DNMT1, AUNIP, CWF19L1, NCAPG, EZH2, PRIM1, RRM2, PRC1, PARPBP,
CENPH, CHKA, KRT27, POLG2, LSM2, PALB2, GPSM2, E2F8, KPNA2, KIFC1, CASR, PASK, SRSF1, NDC80, ODAD3, TRA2B, ARL6IP1, PTTG1, MCM8, TTTY5, RFC2, RFC5, TRIP13, RNPS1, RBM14,
CST8, SOAT2, CKAP2L, EXO1, CENPF, ZWINT, TAF8, CEP55, DDX11, MIS18A, HNRNPH1, LMNB2, SFPQ, RAD51AP1, AGXT, CHRM2, KIF2B, CIMAP2, NCAPD3, CDCA8, DKC1, RUVBL1, BIRC5, HNRNPM, SPC25,
MCM5, STRBP, SMC4, MCM3, SET, ATAD2, CEP72, TET3, KIF11, NOLC1, H4C1, HNRNPA3, PPM1G, PRR11, FIGNL1, ZNF678, LINC00261, PPP1CC, GSTCD, CENPE, NSUN6, CCT2, PTBP1, PLS1, MRE11,
DLGAP5, CHAF1B, NCAPG2, CCDC14, FBXO45, ALG10, BRICD5, FAU, LRP8, ARHGAP19, DBF4B, FAM161A, NCAPD2, RFC4, MRPS5, ZBTB33, AKAP1, SAAL1, SACK1D, UPF3B, CHRNA5, NOP56, MGME1, POLE, SNHG10,
CIAO2A, CFAP161, CDC25B, RIC3, SFXN4, TIMELESS, AFDN, XPO1, H1-4, KIF18A, OR12D2, TFAM, DPH2, KIF23, CCT4, SRRT, KNL1, TBC1D31, LOC100130100, MDC1, PAK3, ABCB4, PMFBP1, ANP32A, PCLAF,
VRK1, LIG1, POLR2D, CCL7, PRR18, CRCT1, AOC2, CTCF, HNRNPAB, TICRR, CNOT6, ABHD3, SLC35F2, ASPM, DEPDC1, HNRNPA1, MTA2, CDKL2, CPAP, PAFAH1B3, LOC100288637, CRISP3, RIMBP2, MELK, CLVS1,
AARS2, PCNA, OBP2B, KRI1, SLC29A1, SAPCD2, SPDYE1, RPA3, CDCA2, LILRB5, RPS24, PCAT4, CDKN3, TWNK, EIF4A3, CDCA3, COIL, IVL, SNHG1, RPE65, FAM222A, NSD2, GALNT13, NKD2, ANKS4B,
LOC100505811, G2E3, DOLPP1, C10orf95, STAP1, GALNTL5, TP63, EXOSC2, CBX3, KIF26A, POC1A, CEP152, ACIN1, NOL11, FANCL, LINC00112, ALKAL2, ECT2, SNRPF, CCT3, FLVCR1, GGT6, SFSWAP, LYZL4, RPL35A,
TIPE1, TOPBP1, GPR19, WDR12, IQGAP3, NOXRED1, POLE2, CENPK, ZBTB39, SPATA31H1, HNRNPH3, FANCC, CENPU, TMEM97, USP37, C6orf163, SYNE2, SIRAL2, COA1, RPS21, FOXM1, NT5C3A, LOC100506083, DEPDC4, MADCAM1,
RRS1, PHF2P1, METTL17, ZWILCH, PPP1R10, CCNE2, DDX55, SAMD10, SLF1, TPRKB, CAD, PKMYT1, NIF3L1, POU2AF1, CEP128, CELF1, TRAV30, RAD54B, H3C7, MTCP1, PDE7A, ITIH2, MYCBPAP, SMC2, HNRNPA2B1,
GINS2, DPYSL5, PPP4R3A, TONSL, TAS2R50, MEFV, PPP6R3, HDGF, ACTRT2, RAB26, FAT2, NEIL3, DNA2, SDS, MRPL30, ENAM, COA6, POLD3, CSE1L, LOC200772, CDC42SE2, U2SURP, NUP43, STMN4, PRKDC,
FOXK2, SFTA2, INTS7, NR2C2AP, CBLN2, CFI, SCN3B, SPN, RCC2, FANCB, TIGD2, WDR74, HCG4B, UBE2C, ERCC6L, GTF2E1, ZSCAN22, KAT2A, ZNF692, NONO, HES2, HDHD5-AS1, LAS1L, SKA1, NDUFB4,
C20orf96, MTHFD1, BICDL1, GGCT, THOC2, FBXO5, GEMIN6, SEMA4D, ST6GALNAC3, B3GALT5-AS1, CXXC1P1, CLEC10A, RPL30, ZBTB9, DAO, DHX15, DDX18, KRTAP13-1, ABCB7, PFAS, CCDC137, ODF2, SERPINB10, GPA33, SNRPD2,
KIF13B, HMGB2, TEDDM1, WDR5, RPS6KA1, GEMIN2, TRIM28, TLR7, NUDT21, KHDRBS1, CENPQ, PNPT1, DONSON, RPL38, RPS20, UCN3, TENM1, POLE3, PILRB, LOC100506851, CAMKV, ISOC1, PRPF4, RPL13A, ILF2,
TEDC1, SPINK5, SUZ12, PPIH, NUP93, RAD51, FAM217B, TFF3, NAA25, CKAP2, MAP3K9, TMEM164, SH2D3A, FREY1, BZW2, FANCA, H4C3, MRPS9, EWSR1, TTI1, POLA2, KIF20A, HIRIP3, FUT1, PPP4R3B,
LIPF, POLR1B, STRA13, KLK7, TTC32, ABCC11, LSM4, CSMD3, MRPS30, POU2F1, SGO2, NACA, PRDM15, MRPS34, PFDN6, PIGA, PDCD2L, MRTO4, RPUSD1, TCERG1, RBM33, IGFLR1, CEP131, PNN, ZNF74,
LIN28A, TRAF2, PARP2, ACTR5, SSX2IP, KIF17, RUVBL2, MSH2, ZNF252P-AS1, LOC100130700, HTR1B, KHSRP, PTCD3, ITGB3BP, GEN1, AATF, LRWD1, IGFL2, RNF138, NRF1, DCAF15, SNRPD3, GABRA6, SULT2B1, RANBP1,
CENPN, POLR1C, TRAV24, DHX33, LRPPRC, NRM, MCM6, GBP1P1, TSEN2, RPA2, RCL1, TARDBP, GNAO1-AS1, AIFM3, SNRNP200, RPL11, ADAT2, NUP160, CALML4, LOC100506473, DCTPP1, SNRPB, DDX27, ACYP1, MRPL3,
CREB3L4, LSM5, GPR78, TEC, FLJ30679, NSMCE4A, SLC68A1, APRG1, RPAP1, MSL2, PRRC2A, C21orf91-OT1, RBM10, NAP1L4, SART3, PAX1, RPL23, CLPB, BEND3, MIS18BP1, TRAIP, FOXD2, SNRPA, MRPL12, MMEL1,
PSMB3, CIMAP1D, DISP3, PDSS1, PAXBP1, SUV39H2, VPS72, SPATA25, USP1, HNRNPR, FAM81A, SPDYA, CTC1, FOXRED1, HCG27, NTHL1, C12orf60, NKX2-3, ANP32B, ANP32CP, BAZ1A, SAFB2, RBM12, PRM3, ARX,
PIM3, TTLL4, HSD17B3, UTP18, BASP1-AS1, EHMT2, DSCC1, PPTC7, PPP2CA, ZNF124, EPB41, ADNP, NLRP11, LRRC3, NFRKB, MRPS26, GLE1, NELFCD, LRR1, C4orf17, THOC6, BRCA2, ZNF345, CLCN2, LCORL,
MYO19, ALOX12P2, SOX17, HAUS4, CENPL, CKAP5, ALYREF, TRAP1, DARS2, FANCE, PATZ1, KCNJ4, CIPC, ZP2, MCM3AP-AS1, NXT1, ATP13A5, RPS19, PAICS, PRPS2, ECSIT, JAKMIP2, GLB1L2, CASP2, PHF24,
CALHM1, MRPL11, FAAP24, ERH, SNORA72, PQBP1, UBE2O, RPL37A, DUS1L, VGLL2, NBEAL2, POLR3K, CIP2A, MUC4, ACP6, MSI2, SPRTN, PKHD1L1, HNRNPCL1, RMI1, ITGAL, KRTAP1-3, DPY19L1P1, SRSF9, SF1,
VNN3P, TNFSF18, TMEM38B, NUP50, ONECUT2, MYRF, SNHG20, MTMR8, FLT3, RRP1B, CCT6A, LOC151760, TPSAB1, DANCR, RPS11, PHOX2B, FZD5, MKS1, ZNF280C, CDCA7, DCP2, FRMD5, CEBPZ, ACAT2, OSGEPL1,
SGSM1, BRWD3, GTF3C5, TLNRD1, LYSET, DHTKD1, TIMCC, RPA1, CLSPN, CEP70, DTYMK, C1orf159, MSL1, WRAP53, TMEM177, POU4F2, MAP3K21, EPX, PBK, CDK5RAP1, DGKD, CCT8, ZBTB48, TMEM86B, BRIX1,
TIPIN, UCHL5, RPL8, NOD2, GML, IPO9, UQCRC1, F12, LINC01148, LOC100506725, SGO1
